# glycerol kinase activity

Organism: Candida albicans SC5314
Source: Gene Ontology annotations
Aspect: molecular function
Evidence codes: IBA biological aspect of ancestor

Catalysis of the reaction: ATP + glycerol = sn-glycerol 3-phosphate + ADP + 2 H+.

Genes annotated directly (1):
- GUT1 (glycerol kinase): enables, IBA

Identifier: GO:0004370
Parent terms: is a kinase activity; is a phosphotransferase activity, alcohol group as acceptor
